GO0006206 pyrimidine base metabolic process
Homo sapiens, miEAA, miRWalk GO mature

microRNAs (42):
hsa-miR-122-5p hsa-miR-320a-3p hsa-miR-215-5p hsa-miR-128-3p hsa-miR-186-3p hsa-miR-26b-5p hsa-miR-99a-5p hsa-miR-194-5p hsa-miR-92b-3p hsa-miR-7-5p hsa-miR-1229-3p hsa-miR-92a-3p hsa-let-7a-5p hsa-miR-16-5p hsa-miR-1301-3p hsa-miR-335-5p hsa-miR-744-5p hsa-miR-18a-3p hsa-miR-192-5p hsa-miR-155-5p hsa-miR-34a-5p hsa-miR-455-3p hsa-miR-326 hsa-miR-124-3p hsa-miR-615-3p
hsa-miR-148b-3p hsa-miR-103a-3p hsa-miR-1226-3p hsa-miR-301a-3p hsa-miR-505-5p hsa-miR-484 hsa-miR-186-5p hsa-miR-30a-5p hsa-let-7b-5p hsa-miR-331-3p hsa-miR-361-5p hsa-miR-375-3p hsa-miR-197-3p hsa-miR-101-3p hsa-miR-1-3p hsa-miR-3200-3p hsa-miR-193b-3p
